Relations of Homo sapiens TGFB3 in MSigDB transcription factor motif sets, through Pathway Commons

TGFB3 has its expression controlled by ATP12A; CDC5L; CEBPB; CREB1; ETS1; ETS2; FOXA1; FOXC1; FOXD1; FOXF2; FOXM1; FOXO1; FOXO3; FOXO4; GCM1; GTF2A1; GTF2A2; HNF1A; IRF1; IRF2; LMO2; MAZ; MEF2A; MEIS1; MIF.
TGFB3 has its expression controlled by MYC; MYOG; NF1; NFE2L1; NKX2-1; PAX2; PAX4; PCBP1; PITX2; PTF1A; REPIN1; RFX1; RXRB; SRY; TAL1; TCF12; TCF3; TFAP4; TP53; VDR; ZBTB18; ZEB1; ZNF384.